Organism: Xenopus laevis
Source: Alliance of Genome Resources disease annotations
Evidence codes: IEA electronic annotation

Associated genes (93):
- ppara.S (peroxisome proliferator activated receptor alpha S homeolog): marker via orthology, IEA based on PPARA (Hsa)
- cftr.L: implicated via orthology, IEA based on CFTR (Hsa)
- gclc.S (glutamate-cysteine ligase, catalytic subunit S homeolog): implicated via orthology, IEA based on GCLC (Hsa)
- mpo.S (myeloperoxidase S homeolog): implicated via orthology, IEA based on MPO (Hsa)
- slc26a9.L (solute carrier family 26 (anion exchanger), member 9 L homeolog): implicated via orthology, IEA based on SLC26A9 (Hsa)
- tgfb1.S (transforming growth factor beta 1 S homeolog): marker via orthology, IEA based on TGFB1 (Hsa)
- nos1.S (nitric oxide synthase 1 S homeolog): implicated via orthology, IEA based on NOS1 (Hsa)
- cd40lg.S (CD40 ligand (TNF superfamily, member 5, hyper-IgM syndrome) S homeolog): marker via orthology, IEA based on CD40LG (Hsa)
- lta.S (lymphotoxin alpha S homeolog): implicated via orthology, IEA based on LTA (Hsa)
- tnf.S (tumor necrosis factor S homeolog): marker via orthology, IEA based on TNF (Hsa) | implicated via orthology, IEA based on TNF (Hsa)
- gclc.L (glutamate-cysteine ligase, catalytic subunit L homeolog): implicated via orthology, IEA based on GCLC (Hsa)
- tlr9.L (toll like receptor 9 L homeolog): implicated via orthology, IEA based on TLR9 (Hsa)
- sftpb.L (surfactant, pulmonary-associated protein B L homeolog): marker via orthology, IEA based on SFTPB (Hsa)
- ptgs2.S (prostaglandin-endoperoxide synthase 2S homeolog): implicated via orthology, IEA based on PTGS2 (Hsa)
- sftpb.S (surfactant, pulmonary-associated protein B S homeolog): marker via orthology, IEA based on SFTPB (Hsa)
- mmp9.S (matrix metallopeptidase 9 gene 1 S homeolog): marker via orthology, IEA based on MMP9 (Hsa)
- ppara.L (peroxisome proliferator activated receptor alpha L homeolog): marker via orthology, IEA based on PPARA (Hsa)
- il6.S (interleukin 6 S homeolog): marker via orthology, IEA based on IL6 (Hsa)
- sftpc.S (surfactant, pulmonary-associated protein C S homeolog): marker via orthology, IEA based on SFTPC (Hsa)
- lep.L (leptin L homeolog): marker via orthology, IEA based on LEP (Hsa)
- cxcl9.S (C-X-C motif chemokine ligand 9 S homeolog): marker via orthology, IEA based on CXCL9 (Hsa)
- nos2.L (nitric oxide synthase 2 L homeolog): marker via orthology, IEA based on NOS2 (Hsa)
- adrb1.S (adrenoceptor beta 1 S homeolog): marker via orthology, IEA based on ADRB1 (Hsa)
- hmox1.S (heme oxygenase 1 S homeolog): marker via orthology, IEA based on HMOX1 (Hsa)
- tnf.L (tumor necrosis factor L homeolog): marker via orthology, IEA based on TNF (Hsa) | implicated via orthology, IEA based on TNF (Hsa)
- cyp1a1.S (cytochrome P450 family 1 subfamily A member 1 S homeolog): implicated via orthology, IEA based on CYP1A1 (Hsa)
- scnn1a.L (sodium channel, non voltage gated 1 alpha subunit L homeolog): implicated via orthology, IEA based on SCNN1A (Hsa)
- lta.L (lymphotoxin alpha L homeolog): implicated via orthology, IEA based on LTA (Hsa)
- clca1.L (chloride channel accessory 1 gene 1 L homeolog): marker via orthology, IEA based on CLCA1 (Hsa)
- il18.L (interleukin 18 gene 1 L homeolog): marker via orthology, IEA based on IL18 (Hsa)
- cyp1a1.L (cytochrome P450 family 1 subfamily A member 1 L homeolog): implicated via orthology, IEA based on CYP1A1 (Hsa)
- bglap.S (bone gamma-carboxyglutamate protein S homeolog): marker via orthology, IEA based on BGLAP (Hsa)
- tgfb1.L (transforming growth factor beta 1 L homeolog): marker via orthology, IEA based on TGFB1 (Hsa)
- hspa1a.L (heat shock protein family A (Hsp70) member 1A L homeolog): implicated via orthology, IEA based on HSPA1A (Hsa)
- ptx3.S (pentraxin 3 S homeolog): implicated via orthology, IEA based on PTX3 (Hsa)
- edn1.S (endothelin 1 S homeolog): marker via orthology, IEA based on EDN1 (Hsa)
- lep.S (leptin S homeolog): marker via orthology, IEA based on LEP (Hsa)
- serpina3.L (serpin peptidase inhibitor, clade A (alpha-1 antiproteinase, antitrypsin), member 3 L homeolog): implicated via orthology, IEA based on SERPINA3 (Hsa)
- scnn1a.S (sodium channel, non voltage gated 1 alpha subunit S homeolog): implicated via orthology, IEA based on SCNN1A (Hsa)
- hmox1.L (heme oxygenase 1 L homeolog): marker via orthology, IEA based on HMOX1 (Hsa)
- fas.S (Fas cell surface death receptor S homeolog): implicated via orthology, IEA based on FAS (Hsa)
- igf1.S (insulin like growth factor 1 S homeolog): marker via orthology, IEA based on IGF1 (Hsa)
- sftpa1.L (surfactant protein A1 L homeolog): marker via orthology, IEA based on SFTPA1 (Hsa)
- muc5ac.S (mucin 5AC, oligomeric mucus/gel-forming S homeolog): marker via orthology, IEA based on MUC5AC (Hsa)
- hspd1.L (heat shock protein family D (Hsp60) member 1 L homeolog): marker via orthology, IEA based on HSPD1 (Hsa)
- mbl2.L (mannose binding lectin 2 L homeolog): implicated via orthology, IEA based on MBL2 (Hsa)
- hspd1.S (heat shock protein family D (Hsp60) member 1 S homeolog): marker via orthology, IEA based on HSPD1 (Hsa)
- adrb2.S (adrenoceptor beta 2 S homeolog): implicated via orthology, IEA based on ADRB2 (Hsa)
- ctss.L (cathepsin S L homeolog): marker via orthology, IEA based on CTSS (Hsa)
- ptx3.L (pentraxin 3 L homeolog): implicated via orthology, IEA based on PTX3 (Hsa)
- gstt1.L (glutathione S-transferase theta 1 L homeolog): implicated via orthology, IEA based on GSTT1 (Hsa)
- il18.S (interleukin 18 gene 1 S homeolog): marker via orthology, IEA based on IL18 (Hsa)
- slc26a9.S (solute carrier family 26 (anion exchanger), member 9 S homeolog): implicated via orthology, IEA based on SLC26A9 (Hsa)
- gc.S (group-specific component (vitamin D binding protein) S homeolog): marker via orthology, IEA based on GC (Hsa)
- nos2.S (nitric oxide synthase 2 S homeolog): marker via orthology, IEA based on NOS2 (Hsa)
- tnfrsf1a.L (TNF receptor superfamily member 1A L homeolog): implicated via orthology, IEA based on TNFRSF1A (Hsa)
- adrb1.L (adrenoceptor beta 1 L homeolog): marker via orthology, IEA based on ADRB1 (Hsa)
- sftpc.L (surfactant, pulmonary-associated protein C L homeolog): marker via orthology, IEA based on SFTPC (Hsa)
- nos1.L (nitric oxide synthase 1 L homeolog): implicated via orthology, IEA based on NOS1 (Hsa)
- mmp9.2.S (matrix metallopeptidase 9 gene 2 S homeolog): marker via orthology, IEA based on MMP9 (Hsa)
- clca1.2.L (chloride channel accessory 1 gene 2 L homeolog): marker via orthology, IEA based on CLCA1 (Hsa)
- slc6a14.2.L (solute carrier family 6 member 14, gene 2 L homeolog): implicated via orthology, IEA based on SLC6A14 (Hsa)
- edn1.L (endothelin 1 L homeolog): marker via orthology, IEA based on EDN1 (Hsa)
- ins.L (insulin L homeolog): marker via orthology, IEA based on INS (Hsa)
- c5.L (complement C5 L homeolog): marker via orthology, IEA based on C5 (Hsa)
- slc9a3.L (solute carrier family 9 member A3 L homeolog): implicated via orthology, IEA based on SLC9A3 (Hsa)
- csf3r.L (colony stimulating factor 3 receptor L homeolog): marker via orthology, IEA based on CSF3R (Hsa)
- mif.L (macrophage migration inhibitory factor L homeolog): implicated via orthology, IEA based on MIF (Hsa)
- il1b.S (interleukin 1 beta S homeolog): implicated via orthology, IEA based on IL1B (Hsa) | marker via orthology, IEA based on IL1B (Hsa)
- clca1.3.L (chloride channel accessory 1 gene 3 L homeolog): marker via orthology, IEA based on CLCA1 (Hsa)
- cxcr3.S (C-X-C motif chemokine receptor 3 S homeolog): marker via orthology, IEA based on CXCR3 (Hsa)
- faslg.S (Fas ligand S homeolog): marker via orthology, IEA based on FASLG (Hsa)
- cxcr3.L (C-X-C motif chemokine receptor 3 L homeolog): marker via orthology, IEA based on CXCR3 (Hsa)
- ins.S (insulin S homeolog): marker via orthology, IEA based on INS (Hsa)
- cd40lg.L (CD40 ligand (TNF superfamily, member 5, hyper-IgM syndrome) L homeolog): marker via orthology, IEA based on CD40LG (Hsa)
- faslg.L (Fas ligand L homeolog): marker via orthology, IEA based on FASLG (Hsa)
- cftr.S: implicated via orthology, IEA based on CFTR (Hsa)
- adrb2.L (adrenoceptor beta 2 L homeolog): implicated via orthology, IEA based on ADRB2 (Hsa)
- mpo.L (myeloperoxidase L homeolog): implicated via orthology, IEA based on MPO (Hsa)
- slc6a14.L (solute carrier family 6 member 14, gene 1 L homeolog): implicated via orthology, IEA based on SLC6A14 (Hsa)
- mmp9.2.L (matrix metallopeptidase 9 gene 2 L homeolog): marker via orthology, IEA based on MMP9 (Hsa)
- chit1.S (chitinase 1 (chitotriosidase) S homeolog): implicated via orthology, IEA based on CHIT1 (Hsa)
- igf1.L (insulin like growth factor 1 L homeolog): marker via orthology, IEA based on IGF1 (Hsa)
- ptgs2.L (prostaglandin-endoperoxide synthase 2 L homeolog): implicated via orthology, IEA based on PTGS2 (Hsa)
- muc2.L (mucin 2, oligomeric mucus/gel-forming L homeolog): marker via orthology, IEA based on MUC2 (Hsa)
- ctss.S (cathepsin S S homeolog): marker via orthology, IEA based on CTSS (Hsa)
- il6.L (interleukin 6 L homeolog): marker via orthology, IEA based on IL6 (Hsa)
- nos3.L (nitric oxide synthase 3 L homeolog): implicated via orthology, IEA based on NOS3 (Hsa)
- hspa1a.S (heat shock protein family A (Hsp70) member 1A S homeolog): implicated via orthology, IEA based on HSPA1A (Hsa)
- gstm1.S (glutathione S-transferase mu 1 S homeolog): implicated via orthology, IEA based on GSTM1 (Hsa)
- tnfrsf1a.S (TNF receptor superfamily member 1A S homeolog): implicated via orthology, IEA based on TNFRSF1A (Hsa)
- il1b.L (interleukin 1 beta L homeolog): marker via orthology, IEA based on IL1B (Hsa) | implicated via orthology, IEA based on IL1B (Hsa)
- muc5ac.L (mucin 5AC, oligomeric mucus/gel-forming L homeolog): marker via orthology, IEA based on MUC5AC (Hsa)

Disease: cystic fibrosis
A syndrome that is characterized by the buildup of thick, sticky mucus that can damage many organs.
Identifier: DOID:1485
Synonyms: CF; CFM1; cystic fibrosis of pancreas; fibrocystic disease of pancreas; mucoviscidosis; pancreas fibrocystic disease
Parent terms: is a autosomal recessive disease; is a syndrome; is a pancreas disease; is a intestinal obstruction; is a lung disease; is a Infant, Newborn, Diseases
